# F box only proteins (FBXO)

Organism: Drosophila melanogaster
Source: FlyBase gene groups

Members (28):
CG31633, Rca1, bard, CG7148, CG34025, FBXO11, CG4911, CG11044, pall, CG7707, CG32221, CG30466, Fsn, CG12520, fsd, ntc, CG13085, Fbxo42, CG13088, CG5003, CG9316, CG11658, CG2247, dmpd, jet,
CG5961, morgue, CG14937

Identifier: FBgg0000150
Parent terms: subgroup of F box proteins (FBOX)
